Organism: Homo sapiens
Source: miEAA, NPInter precursor

microRNAs (2):
hsa-mir-6838 hsa-mir-107

microRNA set: NONHSAG034238
